Liver Failure
Homo sapiens, DisGeNET, curated associations

UMLS: C0085605
Class: Disease or Syndrome

Associated genes (6):
- AKR1D1 (aldo-keto reductase family 1 member D1): score 0.41; GENOMICS_ENGLAND; 0 papers
- MPV17 (mitochondrial inner membrane protein MPV17): score 0.37; GENOMICS_ENGLAND; 1 papers
- F2 (coagulation factor II, thrombin): score 0.36; CTD; 1 papers
- VEGFA (vascular endothelial growth factor A): score 0.32; CTD; 1 papers
- ACADM (acyl-CoA dehydrogenase medium chain): score 0.30; CTD; 1 papers
- ORM1 (orosomucoid 1): score 0.30; CTD; 1 papers
